Organism: Homo sapiens
Source: miEAA, miRTarBase mature

microRNAs (23):
hsa-miR-5691, hsa-miR-551a, hsa-miR-6805-3p, hsa-miR-5591-5p, hsa-miR-1225-3p, hsa-miR-1912-3p, hsa-miR-4300, hsa-miR-6769a-3p, hsa-miR-4749-3p, hsa-miR-4804-5p, hsa-miR-551b-3p, hsa-miR-920, hsa-miR-3692-5p, hsa-miR-448, hsa-miR-184, hsa-miR-6071, hsa-miR-6771-3p, hsa-miR-558, hsa-miR-3194-3p, hsa-miR-93-3p, hsa-miR-1295b-5p, hsa-miR-6726-5p, hsa-miR-6728-3p

microRNA set: SELENOS
